ZBTB26 (zinc finger and BTB domain containing 26) (part 3 of 5)
Homo sapiens, GTRD 20.06

Method: at least one ChIP-seq meta-cluster of the factor in the promoter, -1000 to +100 bp from the transcription start site

Bound genes, continued:
ENSG00000279988, ENSG00000280022, ENSG00000280032, ENSG00000280040, ENSG00000280046, ENSG00000280129, ENSG00000280132, ENSG00000280139, ENSG00000280152, ENSG00000280186, ENSG00000280211, ENSG00000280233, ENSG00000280277, ENSG00000280303, ENSG00000280331, ENSG00000280367, ENSG00000280377, ENSG00000280414, ENSG00000280417, ENSG00000280426, ENSG00000280440, ENSG00000280453, ENSG00000280530, ENSG00000280571, ENSG00000280607,
ENSG00000280717, ENSG00000280734, ENSG00000280890, ENSG00000280893, ENSG00000280987, ENSG00000281010, ENSG00000281126, ENSG00000281311, ENSG00000281348, ENSG00000281501, ENSG00000281620, ENSG00000281656, ENSG00000282278, ENSG00000282527, ENSG00000282682, ENSG00000282718, ENSG00000282827, ENSG00000282836, ENSG00000282840, ENSG00000282870, ENSG00000282988, ENSG00000282996, ENSG00000283010, ENSG00000283143, ENSG00000283151,
ENSG00000283196, ENSG00000283208, ENSG00000283224, ENSG00000283233, ENSG00000283245, ENSG00000283263, ENSG00000283269, ENSG00000283321, ENSG00000283332, ENSG00000283352, ENSG00000283403, ENSG00000283411, ENSG00000283430, ENSG00000283515, ENSG00000283528, ENSG00000283529, ENSG00000283563, ENSG00000283580, ENSG00000283590, ENSG00000283619, ENSG00000283635, ENTPD1-AS1, ENTPD2, ENTPD3-AS1, ENTPD4,
ENTPD5, ENTPD6, ENTPD7, ENTPD8, ENTR1, ENTREP1, ENTREP2, ENTREP3, ENY2, EOGT, EOLA1, EOLA1-DT, EOLA2, EOLA2-DT, EOMES, EP300, EP300-AS1, EP400, EP400P1, EPAS1, EPB41, EPB41L1, EPB41L2, EPB41L3, EPB41L4A,
EPB41L4A-DT, EPB41L4B, EPB41L5, EPC1, EPC1-AS1, EPC2, EPCAM, EPCIP-AS1, EPDR1, EPHA1, EPHA10, EPHA2, EPHA3, EPHA4, EPHA5, EPHA5-AS1, EPHA8, EPHB1, EPHB2, EPHB3, EPHB4, EPHB6, EPHX1, EPHX2, EPM2A,
EPM2A-DT, EPM2AIP1, EPN1, EPN2, EPN3, EPO, EPOR, EPPK1, EPRS1, EPS15, EPS15-AS1, EPS8, EPS8L1, EPSTI1, ERAP1, ERBB2, ERBB3, ERBB4, ERBIN, ERC1, ERC2, ERCC1, ERCC3, ERCC4, ERCC6,
ERCC6L2, ERCC6L2-AS1, EREG, ERF, ERG, ERG28, ERGIC2, ERI1, ERI2, ERI3, ERICH1, ERICH5, ERICH6, ERICH6-AS1, ERLEC1, ERLIN1, ERLIN2, ERMAP, ERMARD, ERMN, ERMP1, ERN1, ERO1A, ERO1B, ERP29,
ERP44, ERRFI1, ERV3-1, ERVK3-1, ESAM, ESAM-AS1, ESCO1, ESCO2, ESD, ESF1, ESPL1, ESPN, ESR2, ESRP2, ESRRA, ESRRB, ESS2, ESYT1, ESYT2, ESYT3, ETAA1, ETFA, ETFB, ETFBKMT, ETFDH,
ETFRF1, ETHE1, ETNK1, ETNK1-DT, ETNK2, ETNPPL, ETS1, ETS2, ETV1, ETV2, ETV3, ETV4, ETV5, ETV6, ETV7, EVA1A, EVA1B, EVA1C, EVC, EVI5, EVI5L, EVL, EVPL, EWSAT1, EWSR1,
EXD1, EXD2, EXD3, EXO1, EXO5, EXOC1, EXOC2, EXOC3, EXOC3L1, EXOC3L4, EXOC4, EXOC5, EXOC6, EXOC6B, EXOC8, EXOG, EXOSC1, EXOSC10, EXOSC2, EXOSC3, EXOSC4, EXOSC5, EXOSC6, EXOSC7, EXOSC8,
EXOSC9, EXT1, EXT2, EXTL1, EXTL2, EXTL3, EXTL3-AS1, EYA1, EYA4, EZH1, EZH2, EZR, F11R, F12, F2, F2RL1, F3, F5, F7, F8, FA2H, FAABTP, FAAH, FAAH2, FAAP100,
FAAP20, FAAP24, FABP5, FABP5P3, FADD, FADS1, FADS2, FADS3, FAF1, FAF2, FAH, FAHD1, FAHD2A, FAIM, FALEC, FAM107B, FAM110A, FAM110C, FAM111A, FAM111A-DT, FAM111B, FAM114A1, FAM114A2, FAM117A, FAM117B,
FAM120A, FAM120AOS, FAM120B, FAM120C, FAM124A, FAM131A, FAM131B, FAM131B-AS2, FAM131C, FAM133B, FAM133GP, FAM135A, FAM135A-AS1, FAM13A, FAM13B, FAM13C, FAM149A, FAM151B, FAM151B-DT, FAM156A, FAM157A, FAM161A, FAM161B, FAM162A, FAM163A,
FAM167A, FAM168A, FAM168B, FAM169A, FAM169BP, FAM171A1, FAM171B, FAM174A, FAM174A-DT, FAM174B, FAM174C, FAM181B, FAM184A, FAM185A, FAM187A, FAM193A, FAM193B, FAM199X, FAM20A, FAM20B, FAM20C, FAM216A, FAM217B, FAM219A, FAM219B,
FAM21EP, FAM220A, FAM221A, FAM222A, FAM222A-AS1, FAM222B, FAM225B, FAM227A, FAM227B, FAM228B, FAM229B, FAM234A, FAM234B, FAM237B, FAM241B, FAM24B, FAM3C, FAM43A, FAM47E, FAM47E-STBD1, FAM50A, FAM53A, FAM53B, FAM76A, FAM76B,
FAM78A, FAM81A, FAM86B1, FAM86B2, FAM86B3P, FAM86DP, FAM86EP, FAM86FP, FAM86GP, FAM86HP, FAM86JP, FAM86KP, FAM8A1, FAM91A1, FAN1, FANCA, FANCD2, FANCE, FANCG, FANCI, FANCL, FANCM, FANK1, FAR1, FAR2,
FAR2P3, FARP1, FARS2, FARSB, FAS, FASN, FASTK, FASTKD1, FASTKD3, FASTKD4, FASTKD5, FAT1, FAT4, FAU, FAUP4, FAXC, FAXDC2, FBF1, FBH1, FBL, FBLL1, FBLN1, FBLN5, FBLN7, FBN1,
FBN1-DT, FBN2, FBN3, FBRS, FBRSL1, FBXL12, FBXL13, FBXL14, FBXL15, FBXL16, FBXL17, FBXL18, FBXL19, FBXL19-AS1, FBXL2, FBXL20, FBXL3, FBXL4, FBXL5, FBXL6, FBXL7, FBXL8, FBXO10, FBXO11, FBXO15,
FBXO17, FBXO2, FBXO21, FBXO22, FBXO24, FBXO25, FBXO27, FBXO30, FBXO31, FBXO32, FBXO33, FBXO34, FBXO34-AS1, FBXO36, FBXO38, FBXO4, FBXO42, FBXO43, FBXO44, FBXO45, FBXO46, FBXO5, FBXO6, FBXO7, FBXO9,
FBXW11, FBXW2, FBXW5, FBXW7, FBXW8, FBXW9, FCGRT, FCHO1, FCHO2, FCHSD2, FCMR, FCRLB, FDFT1, FDPS, FDX1, FDX2, FDXACB1, FDXR, FECH, FEM1A, FEN1, FENDRR, FER, FERMT1, FERMT2,
FERRY3, FEZF1-AS1, FFAR4, FGA, FGD4, FGD5-AS1, FGD6, FGF11, FGF12, FGF12-AS2, FGF13, FGF13-AS1, FGF14, FGF18, FGF2, FGF22, FGF5, FGF9, FGFBP3, FGFR1, FGFR1OP2, FGFR2, FGFR4, FGFRL1, FGG,
FGGY, FH, FHAD1, FHDC1, FHIP1A, FHIP1A-DT, FHIT, FHL1, FHL1P1, FHL2, FHL3, FHOD1, FHOD3, FIBCD1, FIBP, FICD, FIG4, FIGN, FIGNL1, FIGNL2-DT, FILIP1L, FIP1L1, FIRRM, FITM2, FIZ1,
FJX1, FKBP10, FKBP14, FKBP15, FKBP1A, FKBP2, FKBP3, FKBP4, FKBP5, FKBP9, FKBPL, FKRP, FKTN, FKTN-AS1, FLAD1, FLCN, FLI1, FLII, FLJ13224, FLJ16779, FLJ38576, FLNA, FLOT1, FLOT2, FLRT3,
FLT1, FLT3, FLT3LG, FLT4, FLVCR1, FLVCR1-DT, FLVCR2, FLYWCH1, FLYWCH2, FMC1, FMC1-LUC7L2, FMN2, FMNL2, FMNL3, FMO5, FMR1, FMR1-AS1, FN1, FN3K, FN3KRP, FNBP1L, FNBP4, FNDC1, FNDC1-AS1, FNDC3A,
FNDC3B, FNDC4, FNDC5, FNIP1, FNIP2, FNTA, FNTB, FO704657.1, FOCAD, FOCAD-AS1, FOLH1, FOS, FOSB, FOSL1, FOSL2, FOXA1, FOXA2, FOXA3, FOXB1, FOXC1, FOXC2, FOXD1, FOXD3, FOXD3-AS1, FOXF1,
FOXJ1, FOXJ2, FOXJ3, FOXK2, FOXM1, FOXN2, FOXN3, FOXN3-AS1, FOXN4, FOXO1, FOXO1B, FOXO3, FOXP1, FOXP2, FOXP4, FOXP4-AS1, FOXQ1, FOXRED1, FOXRED2, FPGS, FPGT, FPGT-TNNI3K, FPR1, FRA10AC1, FRAS1,
FRAT1, FRAT2, FRG1, FRG1-DT, FRG1BP, FRG1CP, FRG1HP, FRMD3, FRMD4A, FRMD4B, FRMD5, FRMD6, FRMD6-AS1, FRMD8, FRS2, FRS3, FRYL, FSAF1, FSCN1, FSCN3, FSD1, FSD1L, FSIP1, FSIP2, FST,
FSTL3, FTCDNL1, FTH1, FTH1P2, FTL, FTO, FTSJ1, FTX, FUBP1, FUBP3, FUCA1, FUCA2, FUNDC2, FUOM, FURIN, FUS, FUT5, FUT6, FUT8, FUZ, FXN, FXR2, FXYD1, FXYD5, FXYD6,
FXYD6-FXYD2, FYCO1, FYN, FYRD1, FYTTD1, FZD1, FZD2, FZD3, FZD4, FZD4-DT, FZD5, FZD6, FZD7, FZD8, FZD9, FZR1, G2E3, G3BP1, G3BP2, G6PC3, G6PD, GAA, GAB1, GAB2, GABARAP,
GABARAPL1, GABARAPL2, GABBR1, GABBR2, GABPA, GABPB1, GABPB2, GABRA2, GABRA5, GAD1, GAD2, GADD45A, GADD45B, GADD45G, GADL1, GAK, GALE, GALK1, GALK2, GALNS, GALNT1, GALNT10, GALNT11, GALNT12, GALNT13,
GALNT14, GALNT16, GALNT18, GALNT2, GALNT4, GALNT6, GALNT7, GALNT7-DT, GALR1, GALT, GAMT, GAN, GANAB, GAP43, GAPDH, GAREM1, GARIN5A, GARNL3, GARRE1, GARS1, GART, GAS2, GAS2L1, GAS2L3, GAS5,
GAS6, GAS6-DT, GAS7, GASK1A, GATA2, GATA4, GATA6, GATA6-AS1, GATAD1, GATAD2A, GATAD2B, GATC, GATD1, GATD1-DT, GATM, GBA1, GBA1LP, GBA2, GBE1, GBF1, GBX1, GBX2, GBX2-AS1, GCA, GCAT,
GCC2-AS1, GCFC2, GCH1, GCHFR, GCLC, GCLM, GCN1, GCNT1, GCNT2, GCNT3, GCOM1, GDAP1, GDAP1L1, GDAP2, GDE1, GDF10, GDF15, GDF5, GDF6, GDF7, GDI1, GDI2, GDNF, GDPD1, GDPD5,
GDPGP1, GEM, GEMIN2, GEMIN4, GEMIN5, GEMIN7, GEMIN8, GEN1, GET1, GET4, GFAP, GFER, GFI1, GFI1B, GFM1, GFM2, GFOD1, GFOD2, GFOD3P, GFPT1, GFPT2, GFRA1, GFRA2, GFUS, GGA1,
GGA2, GGA3, GGACT, GGCT, GGCTP1, GGCX, GGH, GGNBP2, GGPS1, GGT6, GGT7, GGTA1, GHR, GHRL, GID4, GID8, GIHCG, GINM1, GINS1, GINS2, GINS3, GIPC1, GIPC2, GIPR, GIT1,
GIT2, GJA3, GJB2, GJB3, GJC1, GK, GK5, GKAP1, GLB1, GLB1L, GLB1L3, GLCCI1, GLCE, GLDC, GLDN, GLE1, GLG1, GLI1, GLI2, GLI3, GLI4, GLIPR2, GLIS1, GLIS2-AS1, GLIS3,
GLMN, GLMP, GLOD4, GLRA1, GLRA2, GLRB, GLRX, GLRX2, GLRX3, GLRX5, GLS, GLS2, GLT8D1, GLT8D2, GLTC1, GLTP, GLTPD2, GLUD1, GLUD1P2, GLUD1P3, GLUL, GLYATL1, GLYATL1-AS1, GLYCTK, GLYR1,
GM2A, GMCL1, GMDS, GMDS-DT, GMEB1, GMEB2, GMFB, GMFG, GMIP, GMNC, GMNN, GMPPA, GMPR, GMPS, GNA11, GNA13, GNAI1, GNAI2, GNAL, GNAO1, GNAO1-DT, GNAQ, GNAS, GNAS-AS1, GNAZ,
GNB1, GNB1-DT, GNB1L, GNB2, GNB4, GNB5, GNE, GNG10, GNG11, GNG4, GNG5, GNGT1, GNL1, GNL2, GNL3, GNMT, GNPAT, GNPDA1, GNPDA2, GNPNAT1, GNPTAB, GNPTG, GNRH2, GNRHR2, GNS,
GOLGA1, GOLGA2, GOLGA3, GOLGA4, GOLGA5, GOLGA7, GOLGA7B, GOLGA7B-DT, GOLGA8A, GOLGA8B, GOLIM4, GOLM1, GOLM2, GOLPH3, GOLPH3L, GOLT1B, GON4L, GOPC, GORASP1, GORASP2, GOSR1, GOSR2, GPAA1, GPALPP1, GPANK1,
GPAT3, GPAT4, GPATCH11, GPATCH2, GPATCH4, GPATCH8, GPBP1, GPBP1L1, GPC1, GPC1-AS1, GPC3, GPCPD1, GPD1L, GPD2, GPER1, GPHA2, GPHN, GPHRA, GPHRB, GPI, GPLD1, GPM6A, GPM6B, GPN3, GPR101,
GPR12, GPR137, GPR137B, GPR137C, GPR143, GPR146, GPR157, GPR158, GPR160, GPR161, GPR176, GPR176-DT, GPR180, GPR199P, GPR27, GPR3, GPR37, GPR37L1, GPR6, GPR63, GPR68, GPR83, GPR85, GPRASP3, GPRC5B,
GPRC5C, GPRC5D-AS1, GPRIN1, GPS1, GPS2, GPSM2, GPSM3, GPT2, GPX1, GPX4, GPX8, GRAMD1A, GRAMD1B, GRAMD1C, GRAMD2B, GRB10, GRB14, GREB1, GREB1L, GREB1L-DT, GREM2, GRHL1, GRHL3, GRHPR, GRIA2,
GRIA3, GRID1, GRID2, GRID2IP, GRIFIN, GRIK3, GRIK4, GRIN1, GRIN2A, GRIN2B, GRIN3B, GRIPAP1, GRK2, GRK3, GRK3-AS1, GRK4, GRK5, GRK6, GRM1, GRM2, GRM5, GRM8, GRP, GRPEL1, GRPEL2,
GRSF1, GRTP1, GS1-24F4.2, GSAP, GSDMB, GSDMD, GSE1, GSEC, GSG1L, GSK3A, GSK3B, GSK3B-DT, GSKIP, GSN, GSPT1, GSR, GSS, GSTA4, GSTCD, GSTK1, GSTM4, GSTO1, GSTO2, GSTP1, GSTZ1,
GSX1, GTF2A1, GTF2B, GTF2E2, GTF2F1, GTF2F2, GTF2H1, GTF2H2C, GTF2H3, GTF2H4, GTF2I, GTF2IP12, GTF2IP4, GTF2IRD1, GTF2IRD1P1, GTF3A, GTF3C1, GTF3C2, GTF3C2-AS2, GTF3C3, GTF3C4, GTF3C5, GTF3C6, GTPBP1, GTPBP2,
GTPBP3, GTPBP4, GTPBP6, GTPBP8, GTSE1-DT, GUCD1, GUCY1A1, GUCY1A2, GUCY1B1, GUF1, GUK1, GULP1, GUSB, GUSBP1, GUSBP11, GUSBP2, GVQW3, GXYLT1, GXYLT2, GYG1, GZF1, H1-0, H1-10, H1-2, H1-4,
H1-9P, H2AC11, H2AC12, H2AC15, H2AC17, H2AC20, H2AC21, H2AC25, H2AC6, H2AC7, H2AX, H2AZ1, H2AZ2, H2AZ2-DT, H2BC11, H2BC12, H2BC14, H2BC15, H2BC17, H2BC18, H2BC21, H2BC26, H2BC4, H2BC6, H2BC7,
H2BC8, H3-3A, H3-3B, H3C12, H3C9P, H3P41, H4C11, H4C12, H4C16, H4C2, H4C3, H4C4, H4C5, H4C8, H6PD, HAAO, HABP4, HACD1, HACD2, HACD3, HACE1, HACL1, HACL2, HADH, HADHA,
HADHB, HAGH, HAGHL, HAND2, HAND2-AS1, HAP1, HAPLN1, HAPLN3, HAPSTR1, HAPSTR2, HAR1B, HARBI1, HARS1, HARS2, HAS3, HASPIN, HAT1, HAUS1, HAUS2, HAUS3, HAUS4, HAUS5, HAUS5-DT, HAUS8, HAVCR1,
HAX1, HBA1, HBEGF, HBP1, HBS1L, HBZP1, HCFC1, HCFC1R1, HCFC2, HCG15, HCG18, HCG20, HCG25, HCG27, HCG9, HCN1, HCN3, HCP5, HDAC1, HDAC10, HDAC11, HDAC11-AS1, HDAC2, HDAC3, HDAC4,
HDAC4-AS1, HDAC5, HDAC6, HDAC7, HDAC9, HDDC3, HDGF, HDGFL3, HDHD2, HDHD3, HDHD5, HDHD5-AS1, HDIP1, HDLBP, HEATR1, HEATR3, HEATR4, HEATR5A, HEATR5A-DT, HEATR5B, HEATR6, HEBP1, HEBP2, HECA, HECTD1,
HECTD2, HECTD3, HECTD4, HECW1, HECW2, HEG1, HELB, HELZ, HEMK1, HEMK2, HERC1, HERC2P2, HERC3, HERC4, HERC5, HERC6, HERPUD1, HERPUD2, HERPUD2-AS1, HES1, HES2, HES4, HES6, HEXA, HEXA-AS1,
HEXB, HEXD, HEXIM1, HEXIM2, HEY1, HEY2, HEY2-AS1, HEYL, HFE, HGD, HGFAC, HGH1, HGS, HGSNAT, HHAT, HHATL, HHATL-AS1, HHIP, HHIP-AS1, HIBADH, HIBCH, HIC1, HIC2, HID1, HIF1A,
HIF1A-AS3, HIF1AN, HIGD1A, HIGD2A, HIGD2B, HIKESHI, HILPDA, HILPDA-AS1, HINFP, HINT1, HINT2, HINT3, HIPK1, HIPK1-AS1, HIPK2, HIPK3, HIRA, HIRIP3, HISLA, HIST1H3B, HIST2H2AA3, HIST2H2AA4, HIVEP1, HIVEP2, HIVEP3,
HJURP, HK1, HK2, HK2-DT, HLA-DMA, HLA-F-AS1, HLCS, HLCS-AS1, HLF, HLTF, HM13, HM13-AS1, HMBS, HMCES, HMCN1, HMG20A, HMG20B, HMGA1, HMGA2, HMGB1, HMGB3, HMGB3P22, HMGCL, HMGCLL1, HMGCR,
HMGCS1, HMGCS2, HMGN1, HMGN2, HMGN3, HMGN4, HMGXB3, HMGXB4, HMMR, HMOX1, HMOX2, HMX1, HMX2, HMX3, HNF1A, HNF4A-AS1, HNF4G, HNRNPA0, HNRNPA1, HNRNPA2B1, HNRNPA3, HNRNPAB, HNRNPC, HNRNPD, HNRNPDL,
HNRNPF, HNRNPH1, HNRNPH3, HNRNPK, HNRNPL, HNRNPLL, HNRNPM, HNRNPR, HNRNPU, HNRNPUL1, HNRNPUL2, HNRNPUL2-BSCL2, HOMER1, HOMER2, HOMER3, HOMEZ, HOOK1, HOOK2, HOOK3, HOTAIRM1, HOXA-AS3, HOXA1, HOXA10, HOXA11, HOXA11-AS,
HOXA13, HOXA4, HOXA5, HOXA6, HOXA7, HOXA9, HOXB-AS1, HOXB-AS3, HOXB13, HOXB2, HOXB3, HOXB5, HOXB6, HOXB8, HOXB9, HOXC-AS1, HOXC10, HOXC6, HOXC9, HOXD10, HOXD11, HOXD13, HOXD8, HP1BP3, HPCAL1,
HPCAL4, HPD, HPF1, HPGD, HPN, HPRT1, HPS1, HPS3, HPS4, HPS5, HPS6, HPSE, HRAS, HRH1, HRH2, HRH3, HRK, HROB, HS1BP3, HS1BP3-IT1, HS2ST1, HS3ST2, HS3ST3A1, HS3ST3B1, HS3ST5,
HS6ST1, HS6ST3, HSBP1, HSBP1L1, HSCB, HSD11B1L, HSD11B2, HSD17B1-AS1, HSD17B11, HSD17B12, HSD17B14, HSD17B4, HSD17B6, HSD17B7, HSD52, HSDL1, HSDL2, HSF1, HSF2, HSF2BP, HSF4, HSP90AA1, HSP90AB1, HSP90B1, HSPA12A,
HSPA14, HSPA1A, HSPA1B, HSPA1L, HSPA2, HSPA2-AS1, HSPA4L, HSPA6, HSPA8, HSPA9, HSPB1, HSPB6, HSPB9, HSPD1, HSPE1, HSPE1-MOB4, HSPG2, HSPH1, HTATIP2, HTATSF1, HTD2, HTR1A, HTR1B, HTR5A, HTR6,
HTR7, HTR7P1, HTRA2, HTT, HTT-AS, HUNK, HUS1, HUWE1, HYAL2, HYAL3, HYCC1, HYI, HYI-AS1, HYKK, HYMAI, HYOU1, HYPK, IAH1, IARS1, IBA57, IBA57-DT, ICA1, ICA1L, ICAM1, ICAM4,
ICAM4-AS1, ICAM5, ICE1, ICE2, ICMT-DT, ID1, ID2, ID2-AS1, ID3, ID4, IDE, IDH1, IDH1-AS1, IDH2, IDH3A, IDH3B, IDH3G, IDI1, IDNK, IDS, IDUA, IER2, IER3, IER5, IER5L,
IFFO2, IFI16, IFI27L1, IFI30, IFI35, IFIT5, IFITM2, IFITM3, IFNAR1, IFNAR2, IFNGR1, IFNLR1, IFNWP19, IFRD1, IFRD2, IFT140, IFT20, IFT22, IFT25, IFT38, IFT54, IFT56, IFT70B, IFT74, IFT74-AS1,
IFT80, IFT81, IFT88, IGDCC3, IGDCC4, IGF1R, IGF2BP1, IGF2BP2, IGF2BP3, IGF2R, IGFBP1, IGFBP2, IGFBP3, IGFBP6, IGFBP7, IGFL4, IGHMBP2, IGLV1-44, IGLV1-51, IGLV6-57, IGSF11, IGSF9, IGSF9B, IHH, IKBIP,
IKBKB, IKBKB-DT, IKBKG, IKZF1, IKZF2, IKZF3, IKZF4, IL10RA, IL10RB, IL11, IL12A-AS1, IL12B, IL13RA1, IL15, IL15RA, IL17D, IL17RA, IL17RB, IL17RD, IL18R1, IL1B, IL1R1, IL1R1-AS1, IL1RAP, IL20RA,
IL21R, IL23A, IL32, IL34, IL40, IL4I1, IL4R, IL5, IL5RA, IL6, IL6R, IL6R-AS1, IL6ST, IL6ST-DT, IL7, ILDR1, ILDR2, ILF2, ILF3, ILF3-DT, ILK, ILKAP, ILRUN-AS1, IMMP1L, IMMP2L,
IMMT, IMP4, IMPA1, IMPA2, IMPDH1, IMPDH2, INA, INAFM2, INAVA, INCA1, INCENP, INF2, ING1, ING2, ING2-DT, ING3, ING5, INHA, INHBB, INKA1, INKA2, INKA2-AS1, INO80, INO80C, INO80D,
INO80E, INPP1, INPP4A, INPP4B, INPP5A, INPP5B, INPP5F, INPP5K, INPPL1, INSIG1, INSIG1-DT, INSIG2, INSM1, INSM2, INSR, INSYN1, INTS1, INTS10, INTS11, INTS12, INTS13, INTS14, INTS15, INTS2, INTS4,
INTS5, INTS6, INTS6-AS1, INTS7, INTS8, INVS, IP6K1, IP6K2, IPMK, IPO11, IPO13, IPO4, IPO5, IPO7, IPO8, IPO9, IPO9-AS1, IPPK, IQANK1, IQCB1, IQCC, IQCE, IQCH, IQCH-AS1, IQCK,
IQGAP1, IQGAP2, IQSEC1, IRAG1-AS1, IRAK1, IRAK1BP1, IRAK4, IREB2, IRF1, IRF2, IRF2-DT, IRF2BP1, IRF2BP2, IRF2BPL, IRF3, IRF4, IRF5, IRF9, IRS2, IRX3, IRX5, IRX6, ISCA1, ISCA2, ISCU,
ISG15, ISG20, ISG20L2, ISL1, ISL1-DT, ISL2, ISLR2, ISM1, ISM2, ISOC1, IST1, ISX, ISY1, ISY1-RAB43, ISYNA1, ITCH, ITFG1, ITFG2-AS1, ITGA1, ITGA11, ITGA2, ITGA2-AS1, ITGA2B, ITGA3, ITGA4,
ITGA5, ITGA6, ITGA7, ITGA9, ITGA9-AS1, ITGAE, ITGAV, ITGAX, ITGB1, ITGB1-DT, ITGB1BP1, ITGB2, ITGB3BP, ITGB5, ITGB8, ITIH4, ITIH5, ITM2B, ITM2C, ITPK1, ITPKA, ITPKC, ITPR1, ITPR1-DT, ITPR2,
ITPR3, ITPRID2, ITPRIPL2, ITSN1, ITSN2, IVNS1ABP, IZUMO4, JADE1, JADE2, JAG1, JAG2, JAGN1, JAK1, JAK2, JAKMIP1-DT, JAM3, JAML, JARID2, JARID2-AS1, JDP2, JKAMP, JMJD1C, JMJD4, JMJD6, JMJD8,
JMY, JOSD1, JOSD2, JPH1, JPH3, JPT1, JPT2, JPX, JRK, JRKL, JSRP1, JTB, JTB-DT, JUN, JUNB, JUND, JUP, KANK1, KANK2, KANK3, KANSL1, KANSL1-AS1, KANSL1L, KANSL2, KANSL3,
KANTR, KARS1, KAT14, KAT2A, KAT2B, KAT5, KAT6A, KAT6B, KAT8, KATNA1, KATNAL1, KATNAL2, KATNB1, KATNBL1, KATNIP, KAZALD1, KAZALD1-DT, KAZN, KBTBD11, KBTBD11-AS1, KBTBD11-OT1, KBTBD2, KBTBD3, KBTBD4, KBTBD6,
KBTBD6-DT, KBTBD7, KBTBD8, KCMF1, KCNA1, KCNA2, KCNA3, KCNA4, KCNAB2, KCNB1, KCNB2, KCNC1, KCNC3, KCNC4, KCNC4-DT, KCND2, KCND3, KCNF1, KCNG1, KCNG3, KCNH1, KCNH2, KCNH3, KCNH5, KCNH6,
KCNIP2, KCNIP3, KCNIP4, KCNJ11, KCNJ2, KCNJ2-AS1, KCNJ4, KCNJ5, KCNJ6, KCNK1, KCNK10, KCNK12, KCNK13, KCNK2, KCNK3, KCNK5, KCNK6, KCNK9, KCNMA1, KCNMB4, KCNQ1OT1, KCNQ2, KCNQ4, KCNQ5, KCNS2,
KCNS3, KCTD1, KCTD11, KCTD12, KCTD13, KCTD14, KCTD15, KCTD16, KCTD18, KCTD19, KCTD2, KCTD20, KCTD21, KCTD21-AS1, KCTD3, KCTD4, KCTD5, KCTD7, KDELR1, KDELR2, KDELR3, KDF1, KDM1A, KDM2A, KDM2B,
KDM3A, KDM4B, KDM4C, KDM5A, KDM5B, KDM5D, KDM6A, KDM6B, KDM7A, KDM7A-DT, KDM8, KDSR, KEAP1, KGD4, KHDC1, KHDC1-AS1, KHDC4, KHDRBS1, KHDRBS3, KHNYN, KHSRP, KIAA0040, KIAA0232, KIAA0319, KIAA0319L,
KIAA0513, KIAA0586, KIAA0753, KIAA0930, KIAA1143, KIAA1191, KIAA1217, KIAA1328, KIAA1549, KIAA1586, KIAA1671, KIAA1958, KICS2, KIF11, KIF12, KIF13A, KIF13B, KIF14, KIF15, KIF16B, KIF17, KIF18A, KIF18B, KIF1B, KIF1C,
KIF20A, KIF20B, KIF21A, KIF21B, KIF22, KIF23, KIF23-AS1, KIF26A, KIF26B, KIF27, KIF2A, KIF2C, KIF3A, KIF3C, KIF4A, KIF5A, KIF5B, KIF7, KIF9, KIFC1, KIFC2, KIFC3, KIRREL1, KIT, KLB,
KLC1, KLC2, KLC3, KLF10, KLF11, KLF13, KLF14, KLF15, KLF16, KLF2, KLF2-DT, KLF3, KLF4, KLF5, KLF6, KLF7, KLHDC1, KLHDC10, KLHDC2, KLHDC3, KLHDC4, KLHDC8A, KLHDC8B, KLHL12, KLHL17,
KLHL18, KLHL2, KLHL20, KLHL21, KLHL22, KLHL25, KLHL26, KLHL27, KLHL32, KLHL35, KLHL36, KLHL38, KLHL42, KLHL5, KLHL7, KLHL8, KLK10, KLK15, KLLN, KLRC4, KLRG1, KLRG2, KMT2A, KMT2B, KMT2C,
KMT2D, KMT2E, KMT5A, KMT5B, KMT5C, KNDC1, KNG1, KNL1, KNOP1, KPNA1, KPNA2, KPNA3, KPNA4, KPNA5, KPNB1, KPNB1-DT, KPTN, KRABD2, KRABD3, KRABD4, KRAS, KRCC1, KREMEN1, KREMEN2, KRI1,
KRIT1, KRR1, KRT10, KRT10-AS1, KRT18, KRT18P31, KRT19, KRT8, KRT80, KRT8P12, KRTAP5-14P, KRTAP5-AS1, KSR1, KSR2, KTI12, KTN1, KTN1-AS1, KXD1, KYAT1, KYAT3, KYNU, L2HGDH, L3HYPDH, L3MBTL1, L3MBTL2,
L3MBTL3, L3MBTL4, LACC1, LACTB, LACTB2, LACTB2-AS1, LAD1, LAMA1, LAMA3, LAMA4, LAMA5, LAMB1, LAMB2, LAMC1, LAMC3, LAMP1, LAMP3, LAMTOR1, LAMTOR2, LAMTOR4, LAMTOR5-AS1, LANCL1, LANCL2, LAP3, LAPTM4A,
LARGE1, LARGE1-AS1, LARGE2, LARP1, LARP1B, LARP4, LARP4B, LARP4B-DT, LARP6, LARP7, LARS1, LARS2, LASP1, LATS1, LATS2, LAYN, LBH, LBHD1, LBR, LBX1, LBX1-AS1, LBX2, LCA5, LCA5L, LCDR,
LCIIAR, LCLAT1, LCMT1, LCMT1-AS1, LCN12, LCOR, LCORL, LDAF1, LDAH, LDB1, LDHA, LDHB, LDHC, LDLRAD3, LDLRAD4, LDLRAP1, LDOC1, LEF1, LEF1-AS1, LEKR1, LEMD1, LEMD2, LEMD3, LENG1, LENG8,
LENG8-AS1, LENG9, LEO1, LEPR, LEPROT, LEPROTL1, LETM1, LETM2, LETR1, LFNG, LGALS1, LGALS3, LGALS8, LGALSL, LGI2, LGI3, LGMN, LGR4, LGR4-AS1, LGR5, LHB, LHFPL1, LHFPL2, LHFPL4, LHFPL5,
LHFPL6, LHPP, LHX1, LHX1-DT, LHX2, LHX3, LHX4, LHX6, LHX9, LIFR, LIFR-AS1, LIG1, LIG3, LIG4, LIMA1, LIMCH1, LIMD1, LIMD2, LIME1, LIMK2, LIMS1, LIN28B, LIN28B-AS1, LIN52, LIN54,
LIN7B, LIN7C, LIN9, LINC-PINT, LINC00112, LINC00216, LINC00240, LINC00327, LINC00339, LINC00466, LINC00467, LINC00471, LINC00472, LINC00473, LINC00479, LINC00485, LINC00574, LINC00620, LINC00629, LINC00652, LINC00662, LINC00665, LINC00667, LINC00680, LINC00682,
LINC00877, LINC00881, LINC00886, LINC00904, LINC00933, LINC00937, LINC00957, LINC01003, LINC01010, LINC01011, LINC01012, LINC01089, LINC01101, LINC01116, LINC01117, LINC01124, LINC01128, LINC01134, LINC01140, LINC01144, LINC01145, LINC01159, LINC01227, LINC01231, LINC01260,
LINC01270, LINC01273, LINC01285, LINC01322, LINC01336, LINC01356, LINC01359, LINC01409, LINC01431, LINC01460, LINC01465, LINC01511, LINC01547, LINC01549, LINC01558, LINC01569, LINC01572, LINC01586, LINC01600, LINC01607, LINC01623, LINC01630, LINC01637, LINC01686, LINC01703,
LINC01750, LINC01770, LINC01775, LINC01778, LINC01779, LINC01780, LINC01806, LINC01843, LINC01844, LINC01852, LINC01864, LINC01885, LINC01886, LINC01890, LINC01962, LINC01970, LINC01990, LINC02008, LINC02018, LINC02026, LINC02028, LINC02128, LINC02139, LINC02166, LINC02175,
LINC02202, LINC02226, LINC02259, LINC02268, LINC02275, LINC02288, LINC02321, LINC02323, LINC02324, LINC02352, LINC02356, LINC02361, LINC02410, LINC02453, LINC02454, LINC02458, LINC02482, LINC02506, LINC02535, LINC02609, LINC02611, LINC02614, LINC02615, LINC02681, LINC02709,
LINC02716, LINC02739, LINC02762, LINC02764, LINC02774, LINC02777, LINC02798, LINC02831, LINC02846, LINC02851, LINC02889, LINC02893, LINC02901, LINC02944, LINC02980, LINC02981, LINC02987, LINC03009, LINC03011, LINC03065, LINC03099, LINC03100, LINC03143, LINC03146, LINC03235,
LINGO1, LINGO1-AS1, LIPA, LIPG, LIPT1, LIPT2, LIPT2-AS1, LITAF, LITATS1, LLGL1, LLGL2, LMAN1, LMAN2, LMBR1, LMBR1L, LMBRD1, LMBRD2, LMCD1, LMF1, LMF2, LMNA, LMNB2, LMNTD2, LMO3, LMO4,
LMO7, LMO7-AS1, LMTK2, LMTK3, LMX1B, LMX1B-DT, LNC-LBCS, LNCATV, LNCOC1, LNCTAM34A, LNP1, LNPEP, LNPK, LNX2, LOC100128362, LOC100129434, LOC100130177, LOC100130612, LOC100287808, LOC100288637, LOC100289230, LOC100419318, LOC100419928, LOC100420879, LOC100422399,
LOC100505774, LOC100505942, LOC100505985, LOC100506235, LOC100507053, LOC100507250, LOC100652758, LOC100996437, LOC100996660, LOC101926907, LOC101927609, LOC101927687, LOC101927702, LOC101927708, LOC101927993, LOC101928053, LOC101928450, LOC101928565, LOC101928796, LOC101928924, LOC101929073, LOC101929270, LOC101929488, LOC101929536, LOC101929566,
LOC101929609, LOC101929657, LOC102723305, LOC102723324, LOC102724087, LOC102724135, LOC102724159, LOC105274304, LOC105369147, LOC105369167, LOC105369728, LOC105369885, LOC105370103, LOC105370455, LOC105370532, LOC105370777, LOC105370792, LOC105370921, LOC105370947, LOC105371062, LOC105371083, LOC105372295, LOC105372480, LOC105372558, LOC105372705,
LOC105372969, LOC105373974, LOC105374971, LOC105376060, LOC105377134, LOC105377155, LOC105377203, LOC105377329, LOC107984643, LOC107984851, LOC107984948, LOC107985020, LOC107985532, LOC107986277, LOC112268270, LOC115308161, LOC122526780, LOC124900193, LOC124900217, LOC124900256, LOC124900275, LOC124900291, LOC124900339, LOC124900372, LOC124900375,
LOC124900430, LOC124900476, LOC124901355, LOC124901405, LOC124902453, LOC124902769, LOC124903031, LOC124903372, LOC124903398, LOC124903567, LOC124903629, LOC124903667, LOC124903750, LOC124903852, LOC124903931, LOC124904039, LOC124904048, LOC124904137, LOC124904154, LOC124904242, LOC124904411, LOC124904522, LOC124904544, LOC124904613, LOC124904642,
LOC124904695, LOC124904795, LOC124904890, LOC124904917, LOC124905176, LOC124905267, LOC124906712, LOC124907725, LOC124907890, LOC124909376, LOC127814295, LOC388282, LOC389199, LOC400622, LOC401442, LOC642474, LOC646012, LOC729732, LOC730668, LOH12CR2, LONP1, LONP2, LONRF1, LONRF3, LOX,
LOXL1-AS1, LPAR1, LPAR2, LPCAT1, LPCAT3, LPCAT4, LPGAT1, LPGAT1-AS1, LPIN2, LPIN3, LPP, LPP-AS2, LPXN, LRAT, LRATD1, LRATD2, LRCH1, LRCH3, LRCH4, LRFN2, LRFN3, LRFN4, LRFN5, LRG1, LRIF1,
LRIG1, LRIG3, LRIG3-DT, LRP1, LRP1-AS, LRP10, LRP11, LRP12, LRP1B, LRP2BP, LRP3, LRP4-AS1, LRP5L, LRP6, LRP8, LRPAP1, LRPPRC, LRR1, LRRC1, LRRC10B, LRRC14, LRRC17, LRRC20, LRRC23, LRRC27,
LRRC28, LRRC3-DT, LRRC34, LRRC36, LRRC37A11P, LRRC37A17P, LRRC37A3, LRRC37A5P, LRRC37B, LRRC4, LRRC40, LRRC41, LRRC42, LRRC45, LRRC46, LRRC47, LRRC49, LRRC51, LRRC57, LRRC59, LRRC61, LRRC71, LRRC74B, LRRC75A, LRRC75B,
LRRC78P, LRRC8A, LRRC8B, LRRC8C-DT, LRRC8D, LRRC8E, LRRCC1, LRRFIP1, LRRFIP2, LRRIQ1, LRRIQ3, LRRK2, LRRN1, LRRTM4, LRSAM1, LRWD1, LSAMP, LSG1, LSM10, LSM11, LSM14A, LSM14B, LSM2, LSM3, LSM4,
LSM5, LSM6, LSM7, LSM8, LSMEM2, LSR, LSS, LTA4H, LTAP1, LTB4R2, LTBP1, LTBP2, LTBP3, LTBP4, LTBR, LTN1, LTO1, LUC7L, LUC7L2, LUC7L3, LURAP1, LUZP1, LYNX1, LYPD1, LYPD5,
LYPD6, LYPD6B, LYPLA1, LYPLA2, LYPLAL1, LYPLAL1-DT, LYRM1, LYRM2, LYRM4, LYRM9, LYSET, LYSMD1, LYSMD2, LYSMD3, LYSMD4, LYST, LYZ, LZIC, LZTR1, LZTS1, LZTS2, LZTS3, M6PR, MACF1, MACIR,
MACO1, MACROD1, MACROD2, MACROH2A1, MACROH2A2, MAD1L1, MAD2L1, MAD2L1BP, MAD2L2, MADCAM1, MADD, MAEA, MAEL, MAF, MAF1, MAFA, MAFB, MAFF, MAFG, MAFK, MAG, MAGEF1, MAGI1, MAGI2, MAGI2-AS3,
MAGI3, MAGIX, MAGOH, MAGOH-DT, MAGOHB, MAGT1, MAHAC, MAIP1, MAK16, MAL2, MALAT1, MALSU1, MALT1, MAML1, MAML2, MAML3, MAMLD1, MAMSTR, MAN1A1, MAN1A2, MAN1B1, MAN1B1-DT, MAN1C1, MAN2A2, MAN2B1,
MAN2B2, MAN2C1, MANBA, MANBAL, MANEA, MANEA-DT, MANEAL, MANF, MANSC1, MANSC4, MAOB, MAP1A, MAP1B, MAP1LC3B, MAP2, MAP2K1, MAP2K2, MAP2K3, MAP2K4, MAP2K5, MAP2K5-DT, MAP2K7, MAP3K1, MAP3K10, MAP3K11,
MAP3K12, MAP3K13, MAP3K14, MAP3K15, MAP3K2, MAP3K2-DT, MAP3K20, MAP3K21, MAP3K3, MAP3K4, MAP3K5, MAP3K6, MAP3K7, MAP3K8, MAP3K9, MAP4K1, MAP4K2, MAP4K3, MAP4K3-DT, MAP4K4, MAP4K5, MAP7-AS1, MAP7D1, MAP9, MAPDA,
MAPK1, MAPK10, MAPK11, MAPK12, MAPK13, MAPK14, MAPK1IP1L, MAPK3, MAPK4, MAPK6, MAPK6-DT, MAPK7, MAPK8, MAPK8IP1, MAPK8IP2, MAPK8IP3, MAPK9, MAPK9-DT, MAPKAP1, MAPKAPK2, MAPKAPK3, MAPKAPK5, MAPKAPK5-AS1, MAPKBP1, MAPRE1,
MAPRE2, MAPRE3, MAPT, MAPT-IT1, MARCHF10, MARCHF3, MARCHF4, MARCHF5, MARCHF6, MARCHF6-DT, MARCHF7, MARCHF8, MARCHF9, MARCKS, MARF1, MARK1, MARK2, MARK3, MARK4, MARS1, MARVELD1, MARVELD2, MASP1, MASP2, MAST1,
MAST2, MAST3, MAST4, MASTL, MAT1A, MAT2A, MAT2B, MATCAP1, MATCAP2, MATN1, MATN1-AS1, MATN2, MATN3, MATR3, MAU2, MAVS, MAX, MAZ, MB21D2, MBD1, MBD2, MBD3, MBD3L1, MBD4, MBD6,
MBLAC2, MBNL1, MBNL3, MBOAT2, MBOAT7, MBP, MBTD1, MBTPS1, MBTPS2, MCAM, MCAT, MCC, MCCC1, MCCC2, MCEE, MCF2L, MCF2L2, MCFD2, MCHR1, MCIDAS, MCL1, MCM10, MCM2, MCM3, MCM3AP,
MCM3AP-AS1, MCM4, MCM6, MCM7, MCM8-AS1, MCM9, MCMBP, MCMDC2, MCOLN2, MCOLN3, MCPH1, MCPH1-DT, MCRIP1, MCRIP2, MCRS1, MCTP1, MCTP2, MCU, MCUB, MCUR1, MDC1, MDFIC, MDGA1, MDH1, MDH2,
MDK, MDM2, MDP1, ME2, MEA1, MEAF6, MECOM, MECP2, MECR, MED1, MED10, MED12L, MED13, MED13L, MED14, MED15, MED15P9, MED16, MED17, MED20, MED21, MED23, MED24, MED25, MED26,
MED27, MED28, MED28-DT, MED29, MED31, MED4, MED9, MEF2A, MEF2C, MEF2C-AS1, MEF2C-AS2, MEF2D, MEGF11, MEGF6, MEGF9, MEIS1, MEIS2, MELK, MELTF, MELTF-AS1, MEMO1, MEN1, MERTK, MESD, MESP1,
MEST, MET, METAP1, METAP1D, METAP2, Metazoa_SRP, METRN, METRNL, METTL13, METTL14, METTL14-DT, METTL15, METTL18, METTL21A, METTL23, METTL25B, METTL26, METTL2A, METTL2B, METTL3, METTL4, METTL6, METTL8, METTL9, MEX3A,
MEX3B, MEX3C, MEX3D, MFAP3, MFAP4, MFF, MFF-DT, MFGE8, MFHAS1, MFN2, MFSD1, MFSD11, MFSD12, MFSD8, MGA, MGAT1, MGAT2, MGAT4A, MGAT4B, MGAT5, MGAT5B, MGC12916, MGC16275, MGLL, MGME1,
MGMT, MGP, MGRN1, MGST1, MGST3, MHENCR, MIA2, MIA2-AS1, MIA3, MIAT, MIB1, MIB2, MICA, MICAL1, MICAL2, MICAL3, MICALL1, MICALL2, MICB, MICOS10, MICOS10-DT, MICOS13, MICU2, MICU3, MID1IP1
